tree
Homo sapiens, Harmonizome dataset GeneRIF Biological Term Annotations

Set type: biological term
Association: gene-biological term associations from literature-supported statements describing functions of genes
Measurement: association by literature curation

Genes (35):
ACKR1 AGR2 ATP7A CD1D CFTR DAB1 DEFB1 DEFB4A EGFR ELN FCGR2B FGF2 GJA1 HES1 HIF1A HLA-A HLA-B HLA-DRB1 HSP90B1 IL1A IL33 KDR MEF2B NAT2 NOS1
NOS2 NOS3 NOTCH1 PDGFB PKHD1 PTPN1 TGFB1 TIMP3 TNF TP53
